TRIM74 (Homo sapiens): relations recorded in curated interaction databases

TRIM74 interacts with ARID5A (IntAct) [PMID 32296183]; ATXN1 (IntAct) [PMID 32814053]; BEX2 (IntAct) [PMID 32296183]; BRCA1 (IntAct/BioGRID) [PMID 22493164]; C9orf72 (IntAct) [PMID 32296183]; CNOT1 (BioGRID) [PMID 26186194]; CNOT9 (BioGRID) [PMID 33961781]; DDIT4L (IntAct) [PMID 32296183]; DTNBP1 (IntAct/BioGRID) [PMID 26186194, 28514442, 33961781]; FECH (BioGRID) [PMID 26186194, 33961781]; FHL2 (IntAct) [PMID 32296183]; GNG3 (IntAct) [PMID 32296183]; HGS (IntAct) [PMID 32296183]; HSP90AA1 (BioGRID) [PMID 22939624]; HSP90AB1 (IntAct) [PMID 22939624]; KRT34 (IntAct) [PMID 32296183]; LRSAM1 (IntAct/BioGRID) [PMID 22493164]; MECP2 (IntAct) [PMID 32814053]; MGRN1 (IntAct/BioGRID) [PMID 22493164]; NDUFV2 (IntAct) [PMID 32814053]; NTAQ1 (IntAct) [PMID 32296183]; OIP5 (IntAct) [PMID 32296183]; PHYH (IntAct) [PMID 32814053]; PNMA1 (IntAct) [PMID 32296183]; POU6F2 (IntAct) [PMID 32296183].
TRIM74 interacts with PRR35 (IntAct) [PMID 32296183]; PSMF1 (IntAct) [PMID 32296183]; RBX1 (IntAct/BioGRID) [PMID 22493164]; REL (IntAct/BioGRID) [PMID 25416956]; RFWD3 (BioGRID) [PMID 33961781]; RNF32 (IntAct/BioGRID) [PMID 22493164]; RUSC1 (IntAct) [PMID 32296183]; SPRED1 (IntAct) [PMID 32814053]; SUOX (IntAct) [PMID 32296183]; TARDBP (IntAct) [PMID 32814053]; TASOR2 (IntAct) [PMID 32296183]; TSG101 (IntAct/BioGRID) [PMID 19549727]; TTC23 (IntAct) [PMID 32296183]; UBE2U (IntAct/BioGRID) [PMID 19549727]; USP15 (BioGRID) [PMID 23105109]; USP2 (BioGRID) [PMID 23105109]; USP32 (BioGRID) [PMID 23105109].